Organism: Mus musculus
Source: miEAA, miRTarBase mature

microRNAs (4):
mmu-miR-128-3p, mmu-miR-181a-5p, mmu-miR-136-5p, mmu-miR-466q

microRNA set: Dcaf5
